GO term: T cell differentiation
Species: Danio rerio
Database: Gene Ontology annotations
Description: The process in which a precursor cell type acquires characteristics of a more mature T-cell. A T cell is a type of lymphocyte whose definin characteristic is the expression of a T cell receptor complex.
Identifier: GO:0030217
Synonyms: T lymphocyte differentiation; T-cell differentiation; T-lymphocyte differentiation
Parent terms: is a lymphocyte differentiation; is a T cell activation
Child terms with annotated genes: T cell differentiation involved in immune response (1); T cell lineage commitment (1); somatic diversification of T cell receptor genes (1); pro-T cell differentiation (1); T cell differentiation in thymus (14); T cell selection (1); alpha-beta T cell differentiation (2); exhausted T cell differentiation (1)
Aspect: biological process
Evidence codes: IGI genetic interaction; IMP mutant phenotype

Genes annotated directly (10):
- chd7 (chromodomain helicase DNA binding protein 7): acts upstream of or within, IMP PMID:29353058
- cftr (CF transmembrane conductance regulator): acts upstream of or within, IMP PMID:33951474
- prkdc (protein kinase, DNA-activated, catalytic subunit): acts upstream of or within, IMP PMID:27566103; IMP PMID:27810924
- snapc3 (small nuclear RNA activating complex, polypeptide 3): acts upstream of or within, IMP PMID:27880902
- rag2 (recombination activating gene 2): acts upstream of or within, IMP PMID:27810924
- lsm8 (LSM8 homolog, U6 small nuclear RNA associated): acts upstream of or within, IGI with gemin5 PMID:27880902; IMP PMID:27880902
- ikzf1 (IKAROS family zinc finger 1 (Ikaros)): acts upstream of or within, IMP PMID:36496511
- chtf18 (CTF18, chromosome transmission fidelity factor 18 homolog (S. cerevisiae)): acts upstream of or within, IMP PMID:40028343
- gemin5 (gem nuclear organelle associated protein 5): acts upstream of or within, IGI with tnpo3 PMID:27880902; IGI with lsm8 PMID:27880902; IMP PMID:27880902
- jak3 (Janus kinase 3 (a protein tyrosine kinase, leukocyte)): acts upstream of or within, IMP PMID:27810924

Further genes annotated to more specific terms (14):
il7r, gpr183a, dnmt1, jak1, pak1, eps15l1b, slc39a6, rag1, rpl10a, batf, agtpbp1, rabl3, upf1, ptger4a
